# sphingolipid biosynthetic process

Organism: Candida parapsilosis CDC317
Source: Gene Ontology annotations
Aspect: biological process
Evidence codes: IEA electronic annotation

The chemical reactions and pathways resulting in the formation of sphingolipids, any of a class of lipids containing the long-chain amine diol sphingosine or a closely related base (a sphingoid).

Genes annotated directly (2):
- DES1 (Des1p): acts upstream of or within, IEA
- SUR2 (sphingosine hydroxylase): acts upstream of or within, IEA

Further genes annotated to more specific terms (1):
LAC1

Identifier: GO:0030148
Synonyms: sphingolipid anabolism; sphingolipid biosynthesis; sphingolipid formation; sphingolipid synthesis
Parent terms: is a sphingolipid metabolic process; is a lipid biosynthetic process
Child terms with annotated genes: ceramide biosynthetic process (1); sphingoid biosynthetic process (1)
